Organism: Homo sapiens
Source: Rat Genome Database disease ontology annotations
Evidence codes: IAGP association of genotype and phenotype

Genes annotated directly (1):
- USP34 (ubiquitin specific peptidase 34): IAGP from ClinVar

Disease: chromosome 2p16.1-p15 deletion syndrome
A chromosomal deletion syndrome that has material basis in deletion of the chromosome 2p16.1-p15 region that is characterized by delayed psychomotor development, intellectual disability, and variable but distinctive dysmorphic features, including microcephaly, bitemporal narrowing, smooth and long philtrum, hypertelorism, downslanting palpebral fissures, broad nasal root, thin upper lip, and high palate.
Identifier: DOID:0060415
Synonyms: 2p15-p16.1 microdeletion syndrome; 2p15p16.1 microdeletion syndrome
Parent terms: is a chromosomal deletion syndrome; is a Multiple Abnormalities; is a Craniofacial Abnormalities
